Set: Aflatoxin B1exo-8,9-epoxide-GSH
Species: Homo sapiens
Database: Harmonizome dataset MW Enzyme Metabolite Associations
Link: https://www.kegg.jp/entry/C11278
Set type: metabolite
Association: protein-metabolite associations from low-throughput or high-throughput metabolomics studies
Measurement: association by data aggregation

Genes (20):
GSTA1, GSTA2, GSTA3, GSTA4, GSTA5, GSTM1, GSTM2, GSTM3, GSTM4, GSTM5, GSTO1, GSTO2, GSTP1, GSTT1, GSTT2, GSTT2B, HPGDS, MGST1, MGST2, MGST3
